# negative regulation of ATPase-coupled calcium transmembrane transporter activity

Organism: Mus musculus
Source: Gene Ontology annotations
Aspect: biological process
Evidence codes: IDA direct assay; IMP mutant phenotype; ISO sequence orthology

Any process that stops, prevents or reduces the frequency, rate or extent of an ATPase-coupled calcium transmembrane transporter activity.

Genes annotated directly (7):
- Mrln (myoregulin): acts upstream of or within, IDA PMID:27923914
- Tlr9 (toll-like receptor 9): involved in, ISO
- Arln (allregulin): acts upstream of or within, IDA PMID:27923914
- Sln (sarcolipin): acts upstream of or within, IDA PMID:27923914 | involved in, ISO
- Pln (phospholamban): acts upstream of or within, IDA PMID:27923914 | involved in, IMP PMID:30299255; ISO
- Erln (endoregulin): acts upstream of or within, IDA PMID:27923914
- Zfas1 (zinc finger, NFX1-type containing 1, antisense RNA 1): acts upstream of or within, IDA (has input Atp2a2) PMID:29475982; IMP (has input Atp2a2) PMID:29475982

Identifier: GO:1901895
Synonyms: down regulation of ATP phosphohydrolase (Ca2+-transporting); down regulation of Ca(2+)-transporting ATPase activity; down regulation of Ca2+-pumping ATPase activity; down regulation of Ca2+-transporting ATPase activity; down regulation of calcium transporting ATPase activity; down regulation of calcium-transporting ATPase activity
Parent terms: is a negative regulation of ATP-dependent activity; is a negative regulation of calcium ion transmembrane transporter activity; is a regulation of ATPase-coupled calcium transmembrane transporter activity
